# STRN

Organism: Homo sapiens
Source: Harmonizome dataset Pathway Commons Protein-Protein Interactions
Set type: interacting protein
Association: protein-protein associations from low-throughput or high-throughput protein-protein interaction data
Measurement: association by data aggregation

striatin, calmodulin binding protein.  (NCBI Entrez Gene Database, 6801)

Genes (209):
TJP1, DYNLRB1, FBXO30, PBK, SERTAD4, ZRANB1, HMMR, PROSER2, PRDX2, RCOR1, TAF1, SACK1B, PPP2R5E, CCSER2, CNTROB, PFDN5, TAOK1, DYNLL2, OFD1, RUVBL2, VAPB, SH3GLB2, STRN3, CDK1, CALM1,
CIZ1, GLCCI1, TRAF3IP3, RALGAPA1, DYNLL1, MTPAP, PRR14L, SIKE1, PPP2R1A, GOLGA2, ACACA, FGFR1OP2, PPP2R1B, LTF, KNSTRN, PPP2CB, PPP2CA, ZCCHC8, RAB11A, CTTNBP2, DYNC1I2, PPP2R3B, EML3, FKBP15, STRIP1,
RASSF5, PIP, PPP2R5B, KEAP1, DYNC2I1, KANK1, TNKS2, CEP192, CACYBP, SPAG5, DEFA1, TP53BP1, ATF7IP, KANK2, MAP1S, DDX1, SAV1, AKT1, EEF2, CCT3, RAB7A, BCR, ANXA1, CTNNB1, NACC1,
RABEP1, COL4A5, SNX5, HDAC6, DYNC1LI2, STK4, AMBRA1, SACK1D, HERC2, RALGAPB, SGO1, RALA, TLK2, PFDN6, XPO6, PPP2R5D, ZMYM2, PPFIA1, PRDX1, CREB3L2, NIPSNAP1, FRYL, STRN4, IGBP1, VAPA,
CCT8, RUFY3, CDC37, KIAA1671, RASSF3, FBXO38, DNAJA2, RASSF1, RASSF2, BABAM1, HSPD1, SCHIP1, MPO, PIGR, CPSF6, RAB18, S100A9, GFOD1, RABGEF1, PPME1, STK25, ZMYM3, CCT7, FMNL1, PPP2R2A,
PRKAR2A, PPP2R2D, GCC2, TRPS1, PPP2R5A, RASSF4, PGAM5, NHSL3, RAB8A, BICD2, MCM3, PARVG, CCT2, CPAP, MORC3, PDCD10, BRCA1, APC, GNAI1, CCT6B, TAB1, ERLIN2, ZMYM4, PAXIP1, CEP170B,
CCT4, LNX1, RAD54L, MAP1B, HECTD1, STK3, MASTL, CCT5, CTTNBP2NL, RCOR3, STRIP2, PFDN2, ANXA5, ZNF609, PPFIA2, HDAC1, CDK4, ELAVL1, HDAC2, DCAF7, TERF1, PPP2R5C, DYNC1H1, MOB4, EIF2S1,
RASSF6, VBP1, SKP1, TRADD, ESR1, CCT6A, ECT2, MCC, ANKLE2, MAP4K4, SLMAP, ARB2A, NEK9, ANAPC10, MTREX, UBC, SF3B5, ALDH18A1, CEP43, TLK1, DYNC2I2, RAP1A, KDM1A, IFFO2, GPHN,
STK24, RBM7, TCP1, AGGF1, PARK7, PPFIA3, DYNC1LI1, CAV1, EIF4EBP1

Link: http://www.ncbi.nlm.nih.gov/gene/6801
